Set: rRNA base methylation
Species: Homo sapiens
Database: Harmonizome dataset GO Biological Process Annotations 2023
Description: The addition of a methyl group to an atom in the nucleoside base portion of a nucleotide residue in an rRNA molecule. (Gene Ontology, GO_0070475)
Link: http://amigo.geneontology.org/amigo/term/GO_0070475
Set type: biological process
Association: gene-biological process associations from curated gene annotations
Measurement: association by literature curation

Genes (11):
- BUD23 (BUD23 rRNA methyltransferase and ribosome maturation factor)
- EMG1 (EMG1 N1-specific pseudouridine methyltransferase)
- FDXACB1 (ferredoxin-fold anticodon binding domain containing 1)
- METTL15 (methyltransferase 15, mitochondrial 12S rRNA N4-cytidine)
- METTL15P1 (methyltransferase like 15 pseudogene 1)
- METTL16 (methyltransferase 16, RNA N6-adenosine)
- NOP2 (NOP2 nucleolar protein)
- NSUN5 (NOP2/Sun RNA methyltransferase 5)
- NSUN5P1 (NSUN5 pseudogene 1)
- NSUN5P2 (NSUN5 pseudogene 2)
- TRMT112 (tRNA methyltransferase activator subunit 11-2)
